absent sperm flagellum
Mus musculus (genes given as human orthologs), Harmonizome dataset MPO Gene-Phenotype Associations

absence of the whiplike posterior filiform portion of the spermatozoon that provides sperm motility (Mammalian Phenotype Ontology, MP_0008545)

Link: http://www.informatics.jax.org/searches/Phat.cgi?id=MP:0008545
Set type: phenotype
Association: gene-phenotype associations from phenotyping studies of knockout mice
Measurement: association by various assays depending on phenotype

Genes (15):
- BBS4 (Bardet-Biedl syndrome 4)
- FOXJ1 (forkhead box J1)
- TTLL1 (TTL family tubulin polyglutamylase complex subunit L1)
- HOOK1 (hook microtubule tethering protein 1)
- SEPTIN12 (septin 12)
- GOLGA3 (golgin A3)
- GMCL1 (germ cell-less 1, spermatogenesis associated)
- ARL6 (ARF like GTPase 6)
- BBS2 (Bardet-Biedl syndrome 2)
- SPMAP2 (sperm microtubule associated protein 2)
- MKKS (MKKS centrosomal shuttling protein)
- BBS1 (Bardet-Biedl syndrome 1)
- NPC1 (NPC intracellular cholesterol transporter 1)
- MEIG1 (meiosis/spermiogenesis associated 1)
- TPGS1 (tubulin polyglutamylase complex subunit 1)
